Organism: Candida tropicalis MYA-3404
Source: Gene Ontology annotations
Aspect: biological process
Evidence codes: IEA electronic annotation

Genes annotated directly (1):
- CDC20 (ubiquitin-protein transferase activating protein): acts upstream of or within, IEA

GO term: mitotic telophase
The cell cycle phase which follows anaphase during M phase of mitosis and during which the chromosomes arrive at the poles of the cell and the division of the cytoplasm starts.
Identifier: GO:0000093
Parent terms: is a telophase; part of mitotic M phase
